# HCC1395

Organism: Homo sapiens
Source: Harmonizome dataset CCLE Cell Line Gene Mutation Profiles
Set type: cell line
Association: gene-cell line associations by mutation of gene in cell line
Measurement: gene mutation by hybrid capture sequencing

Genes (110):
- CDK11B (cyclin dependent kinase 11B)
- TP53BP1 (tumor protein p53 binding protein 1)
- SUFU (SUFU negative regulator of hedgehog signaling)
- DGKG (diacylglycerol kinase gamma)
- ATF2 (activating transcription factor 2)
- PRKD3 (protein kinase D3)
- HNF1A (HNF1 homeobox A)
- CREBBP (CREB binding lysine acetyltransferase)
- SEMA5B (semaphorin 5B)
- NR1H2 (nuclear receptor subfamily 1 group H member 2)
- MAP3K6 (mitogen-activated protein kinase kinase kinase 6)
- EPS15 (epidermal growth factor receptor pathway substrate 15)
- MAP3K14 (mitogen-activated protein kinase kinase kinase 14)
- LETM2 (leucine zipper and EF-hand containing transmembrane protein 2)
- NOVA1 (NOVA alternative splicing regulator 1)
- AKAP6 (A-kinase anchoring protein 6)
- NEK10 (NIMA related kinase 10)
- SPEG (striated muscle enriched protein kinase)
- STAG3 (STAG3 cohesin complex component)
- EPHA6 (EPH receptor A6)
- CLPTM1L (CLPTM1 like)
- AKAP9 (A-kinase anchoring protein 9)
- TLK1 (tousled like kinase 1)
- DBN1 (drebrin 1)
- TTBK1 (tau tubulin kinase 1)
- ATRX (ATRX chromatin remodeler)
- SORL1 (sortilin related receptor 1)
- IKBKE (inhibitor of nuclear factor kappa B kinase subunit epsilon)
- NCOA3 (nuclear receptor coactivator 3)
- GRIA3 (glutamate ionotropic receptor AMPA type subunit 3)
- MYH1 (myosin heavy chain 1)
- HSPA4 (heat shock protein family A (Hsp70) member 4)
- NCAM1 (neural cell adhesion molecule 1)
- SLC29A1 (solute carrier family 29 member 1 (Augustine blood group))
- ETV1 (ETS variant transcription factor 1)
- EPHA10 (EPH receptor A10)
- IL1R2 (interleukin 1 receptor type 2)
- BRCA2 (BRCA2 DNA repair associated)
- BCR (BCR activator of RhoGEF and GTPase)
- NPR1 (natriuretic peptide receptor 1)
- MLLT6 (MLLT6, PHD finger containing)
- PLCG1 (phospholipase C gamma 1)
- CSF1R (colony stimulating factor 1 receptor)
- CD160 (CD160 molecule)
- BRCA1 (BRCA1 DNA repair associated)
- CSNK2A1 (casein kinase 2 alpha 1)
- BMP4 (bone morphogenetic protein 4)
- ADAM28 (ADAM metallopeptidase domain 28)
- WNK1 (WNK lysine deficient protein kinase 1)
- CARD14 (caspase recruitment domain family member 14)
- SGK3 (serum/glucocorticoid regulated kinase family member 3)
- ITGB6 (integrin subunit beta 6)
- TG (thyroglobulin)
- MAP3K1 (mitogen-activated protein kinase kinase kinase 1)
- MAK (male germ cell associated kinase)
- CLTCL1 (clathrin heavy chain like 1)
- VEGFC (vascular endothelial growth factor C)
- PRKDC (protein kinase, DNA-activated, catalytic subunit)
- PER1 (period circadian regulator 1)
- TESK1 (testis associated actin remodelling kinase 1)
- RGL1 (ral guanine nucleotide dissociation stimulator like 1)
- TAF1 (TATA-box binding protein associated factor 1)
- ADAM17 (ADAM metallopeptidase domain 17)
- KLK7 (kallikrein related peptidase 7)
- PCM1 (pericentriolar material 1)
- ADAMTSL3 (ADAMTS like 3)
- STAT1 (signal transducer and activator of transcription 1)
- NUP214 (nucleoporin 214)
- PDGFRB (platelet derived growth factor receptor beta)
- DVL1 (dishevelled segment polarity protein 1)
- TRIM33 (tripartite motif containing 33)
- ILK (integrin linked kinase)
- FLI1 (Fli-1 proto-oncogene, ETS transcription factor)
- TPM4 (tropomyosin 4)
- STKLD1 (serine/threonine kinase like domain containing 1)
- MAML3 (mastermind like transcriptional coactivator 3)
- EPHA8 (EPH receptor A8)
- COQ8A (coenzyme Q8A)
- VPS13B (vacuolar protein sorting 13 homolog B)
- NFIA (nuclear factor I A)
- ALPK2 (alpha kinase 2)
- FGFR3 (fibroblast growth factor receptor 3)
- TRIM36 (tripartite motif containing 36)
- VEGFD (vascular endothelial growth factor D)
- ADGRB3 (adhesion G protein-coupled receptor B3)
- FGFR1 (fibroblast growth factor receptor 1)
- NEK3 (NIMA related kinase 3)
- MAPKBP1 (mitogen-activated protein kinase binding protein 1)
- RPGRIP1 (RPGR interacting protein 1)
- CEP43 (centrosomal protein 43)
- MTMR11 (myotubularin related protein 11)
- CACNB2 (calcium voltage-gated channel auxiliary subunit beta 2)
- TRPS1 (transcriptional repressor GATA binding 1)
- ABL2 (ABL proto-oncogene 2, non-receptor tyrosine kinase)
- FZD1 (frizzled class receptor 1)
- TNIK (TRAF2 and NCK interacting kinase)
- CREB3L2 (cAMP responsive element binding protein 3 like 2)
- TRPM7 (transient receptor potential cation channel subfamily M member 7)
- AKAP12 (A-kinase anchoring protein 12)
- SLK (STE20 like kinase)
- LRP2 (LDL receptor related protein 2)
- TP53 (tumor protein p53)
- GLI2 (GLI family zinc finger 2)
- EDN1 (endothelin 1)
- TRIB1 (tribbles pseudokinase 1)
- PCDH15 (protocadherin related 15)
- CNTN6 (contactin 6)
- TTN (titin)
- NGFR (nerve growth factor receptor)
- CHD1 (chromodomain helicase DNA binding protein 1)
